# abnormal right lung morphology

Organism: Mus musculus (genes given as human orthologs)
Source: Harmonizome dataset MPO Gene-Phenotype Associations
Set type: phenotype
Association: gene-phenotype associations from phenotyping studies of knockout mice
Measurement: association by various assays depending on phenotype

any structural anomaly of the part of the organ of respiration located on the right side of the body and consists of the caudal, cranial, middle and accessory lobes (Mammalian Phenotype Ontology, MP_0009570)

Genes (33):
- ATMIN (ATM interactor)
- CCDC39 (coiled-coil domain 39 molecular ruler complex subunit)
- CCDC40 (coiled-coil domain 40 molecular ruler complex subunit)
- DAND5 (DAN domain BMP antagonist family member 5)
- DAW1 (dynein assembly factor with WD repeats 1)
- DNAAF3 (dynein axonemal assembly factor 3)
- DNAH11 (dynein axonemal heavy chain 11)
- DNAH5 (dynein axonemal heavy chain 5)
- DNAI1 (dynein axonemal intermediate chain 1)
- DRC1 (dynein regulatory complex subunit 1)
- FGFR2 (fibroblast growth factor receptor 2)
- FOXF1 (forkhead box F1)
- FRAS1 (Fraser extracellular matrix complex subunit 1)
- FREM1 (FRAS1 related extracellular matrix 1)
- GLI2 (GLI family zinc finger 2)
- GLI3 (GLI family zinc finger 3)
- HHIP (hedgehog interacting protein)
- IFT140 (intraflagellar transport 140)
- IFT25 (intraflagellar transport 25)
- INVS (inversin)
- ITGA8 (integrin subunit alpha 8)
- LAMA5 (laminin subunit alpha 5)
- LEFTY1 (left-right determination factor 1)
- MGRN1 (mahogunin ring finger 1)
- MKS1 (MKS transition zone complex subunit 1)
- MNS1 (meiosis specific nuclear structural 1)
- NOG (noggin)
- PCSK6 (proprotein convertase subtilisin/kexin type 6)
- PKD2 (polycystin 2, transient receptor potential cation channel)
- RPGRIP1L (RPGRIP1 like)
- TBC1D32 (TBC1 domain family member 32)
- ZFPM2 (zinc finger protein, FOG family member 2)
- ZIC3 (Zic family zinc finger 3)

Link: http://www.informatics.jax.org/searches/Phat.cgi?id=MP:0009570
